Organism: Macaca mulatta
Source: Gene Ontology annotations
Aspect: molecular function
Evidence codes: IEA electronic annotation

Genes annotated directly (2):
- PPARGC1B (PPARG coactivator 1 beta): enables, IEA
- ZNF653 (zinc finger protein 653): enables, IEA

GO term: AF-2 domain binding
Binding to an AF-2 protein domain, a highly conserved ligand-dependent transactivation domain which is essential for receptor-mediated transcriptional activation.
Identifier: GO:0050682
Parent terms: is a protein domain specific binding
